PMC8390644-41467 2021 25107 MOESM3 ESM.xlsx-Naive OCT4 interactome-Primary Name POU5F1
Homo sapiens, Enrichr library Rummagene transcription factors

Study: PMC8390644
Set type: gene sets mined from supplementary tables of open-access papers
Resource: https://rummagene.com/

Genes (40):
NUP188, POU5F1B, BEND3, L1TD1, SMARCA2, NLRP7, CTNND1, NUP93, SEC23A, TOP2A, RIF1, SMC3, SMC2, SMC1A, ACTL6A, COPG1, SMARCA4, SERPINH1, SMARCC2, COPG2, SMCHD1, DNM2, EPPK1, AP1M2, LAS1L,
SMARCD2, COPB2, SMARCB1, SMARCA5, MSH2, POU5F1, NUP205, MSH6, AP1M1, NLRP2, AP2A1, CHD4, CDK1, MTREX, SMARCC1
